ANKS3 (Homo sapiens): relations recorded in MSigDB transcription factor motif sets

ANKS3 has its expression controlled by ELK1; ETV7.